STK39 (serine/threonine kinase 39)
Homo sapiens, KEA3, GTEx.coexp library

Content: genes co-expressed with the kinase across GTEx samples

Co-expressed genes (300):
ABHD17B, ACSL3, ADARB2, ADORA1, AGAP1, AGPAT4, AMER2, ANKRD65, ANKS1B, ANLN, APLP1, ARFGEF3, ARHGAP5, ARV1, ASPHD1, ASRGL1, ATAT1, ATMIN, ATP9A, AZIN2, B3GAT1, BCAS1, BCL2L2, BOK, C10orf90,
C12orf76, C18orf32, C1orf122, C22orf46P, CABCOCO1, CALM2, CARNS1, CASC2, CBR3-AS1, CCDC112, CCDC160, CCDC88A, CCP110, CDK18, CDK19, CDK2AP1, CEP15, CEP41, CERCAM, CHADL, CLCN3, CLDND1, CLIP2, CMAS, CNDP1,
CNP, CNTN2, CNTNAP2, CNTNAP4, COX6A1, CPEB1, CRISP3, CTTNBP2, DAAM2, DBNDD2, DCTN1, DDHD2, DLG1, DMRTA2, DNAJC6, DPYSL5, DSCAML1, DTNB, DYNC1I2, DYNC1LI2, DYNLL1, EHF, EIF4E, EML2, ENOPH1,
EPB41L3, ERMN, EVI5L, EXD2, FA2H, FAHD2CP, FAM107B, FAM124A, FAM169A, FAM171A1, FAM221A, FAM222A, FAM3D, FEZ1, FGF1, FGFR2, FOLH1, FRMD5, FUT2, GALNT7, GDF1, GET1, GFAP, GJC2, GMFB,
GNAZ, GOLGA7, GPM6B, GPR37, GPR62, GPSM2, HAGLR, HAPLN2, HCN2, HDAC11, HDAC2-AS2, HDHD2, HIPK2, HSBP1, HSPA2, IGSF11, IQCE, ITPK1, JAKMIP3, KCNJ10, KCNK10, KIF21A, KIF5B, KIF6, KLHL2,
KLHL32, KLK6, LACC1, LANCL1, LANCL2, LGI3, LHPP, LINC00320, LINC00609, LINC01102, LINC01103, LINC01445, LINC01608, LINC01630, LINC01649, LINC01877, LINC01978, LINC02226, LINC02473, LINC03122, LLGL1, LMCD1-AS1, LRRC63, MAG, MAP4K4,
MAP6D1, MAP7, MARCKSL1, MBP, MDGA2, MFSD6, MKRN3, MMD2, MOBP, MOG, MPP2, MTCL3, MTMR10, MTURN, MUC7, MVB12B, MYO6, NACAD, NAP1L4, NECAB1, NIPA1, NIPAL3, NKAIN2, NKX2-2, NKX6-2,
NTM-AS1, OGFRL1, OLIG1, OLIG2, OMG, OR2L13, OTUD7A, PAAF1, PACC1, PACS2, PAFAH1B2, PAIP2B, PALS1, PAPSS1, PAQR4, PAQR6, PAQR8, PCDH9, PCDHA1, PCYT1B, PDE6B, PEA15, PEX5L, PHACTR3, PHLPP1,
PHYHIPL, PIP4K2A, PKP4, PLEKHB1, PLP1, PLPP2, PODXL2, POU3F3, PPP2R2C, PRKACB, PRR18, PSMD10, PSRC1, QDPR, RAB11FIP4, RAB22A, RAC1, RAP1GDS1, RAPGEF5, RHBDL2, RND2, RNF141, RNF220, ROGDI, SANBR,
SAP18, SCD5, SCOC, SEC14L5, SEPTIN4, SEPTIN8, SERPINI1, SH3BGRL2, SH3GL3, SHTN1, SLAIN1, SLC12A2, SLC22A23, SLC24A2, SLC44A1, SLC5A11, SLCO1A2, SOX2, SOX9, SPAG16, SPECC1, SPOCK3, SRPK2, ST18, STMN1,
STMN4, STPG1, STYK1, SVIP, SYNJ2, TBC1D12, TBCB, TCEAL7, TCFL5, TCN1, TMC7, TMEFF1, TMEFF2, TMEM144, TMEM151A, TMEM229A, TMEM235, TMEM278, TMEM63A, TMTC2, TMTC4, TNFRSF21, TP53INP2, TP53TG5, TPD52,
TPPP, TRAK2, TRIM2, TRIM41, TTLL7, TTYH2, TUBA1A, TULP4, UBL3, UGT8, ULK2, VTI1B, VXN, WASF1, WDR45B, WNK1, YWHAE, YWHAQ, YWHAZ, ZCCHC17, ZCRB1, ZG16B, ZNF365, ZNF536, ZNF664
